# ovarian follicle

Organism: Danio rerio
Source: Alliance of Genome Resources curated wild-type expression
Aspect: zebrafish anatomy

Oocyte development of zebrafish has been divided into five stages based on morphological criteria and on physiological and biochemical events. Stage I follicles (less than 140 microns) are primary growth stage, stage II follicles (140-340 microns) are cortical alveolus stage, stage III (340-690 microns) are vitellogenesis, stage IV (690-730 microns) are oocyte maturation, and stage V follicles are matured egg.

Genes expressed here (80):
- kitlgb (kit ligand b): (Adult, RT-PCR) PMID:20200213
- lhb (luteinizing hormone subunit beta): (Adult, RT-PCR) PMID:31322169
- bmpr1aa (bone morphogenetic protein receptor type 1Aa): (Adult, RT-PCR) PMID:27642754
- bmpr1bb (bone morphogenetic protein receptor type 1Bb): (Adult, RT-PCR) PMID:27642754
- igf3 (insulin-like growth factor 3): (Adult, RT-PCR) PMID:21084715; (Adult, RT-PCR) PMID:25584412; 1 more
- wwtr1 (WW domain containing transcription regulator 1): (Adult, RNA in situ) PMID:30608921
- acvr2ba (activin A receptor type 2Ba): (Adult, RT-PCR) PMID:15925369
- pde9aa (phosphodiesterase 9aa): (Adult, RT-PCR) PMID:32826058
- pgrmc2 (progesterone receptor membrane component 2): (Adult, RT-PCR) PMID:31301284
- star (steroidogenic acute regulatory protein): (Adult, RT-PCR) PMID:16700073; (Adult, RT-PCR) PMID:31322169
- bmpr1ba (bone morphogenetic protein receptor type 1Ba): (Adult, RT-PCR) PMID:27642754
- fads2 (fatty acid desaturase 2): (Adult, RT-PCR) PMID:19025614
- bmp15 (bone morphogenetic protein 15): (Adult, western) PMID:17656459; (Adult, western) PMID:18838125; 3 more
- nanos3 (nanos homolog 3): (Adult, RNA in situ) PMID:19757384
- hsd3b1 (hydroxy-delta-5-steroid dehydrogenase, 3 beta- and steroid delta-isomerase 1): (Adult, RT-PCR) PMID:31322169
- kitlga (kit ligand a): (Adult, RT-PCR) PMID:20200213
- bmpr2a (bone morphogenetic protein receptor type 2a): (Adult, RT-PCR) PMID:27642754; (Adult, RNA in situ) PMID:31399485; 1 more
- pgr (progesterone receptor): (Adult, RT-PCR) PMID:27333837; (Adult, immunohistochemistry) PMID:25852646
- foxl2b (forkhead box L2b): (Adult, RNA in situ) PMID:28193729; (Juvenile:Days 30-44, RNA in situ) PMID:28193729
- inhbab (inhibin subunit beta Ab): (Adult, RT-PCR) PMID:36469526; (Adult, RT-PCR) PMID:15925369
- tacr3l (tachykinin receptor 3-like): (Adult, RT-PCR) PMID:27580802
- hsd17b1 (hydroxysteroid 17-beta dehydrogenase 1): (Adult, RT-PCR) PMID:16700073
- fsta (follistatin a): (Adult, RT-PCR) PMID:36469526
- paqr7b (progestin and adipoQ receptor family member VII, b): (Adult, RT-PCR) PMID:27333837; (Adult, RT-PCR) PMID:15862564; 1 more
- star2 (steroidogenic acute regulatory protein 2): (Adult, RT-PCR) PMID:31322169
- cbr1l (carbonyl reductase 1-like): (Adult, RT-PCR) PMID:16197550; (Adult, RT-PCR) PMID:19551897; 1 more
- tacr3a (tachykinin receptor 3a): (Adult, RT-PCR) PMID:27580802
- timp2b (TIMP metallopeptidase inhibitor 2b): (Adult, RT-PCR) PMID:29945206
- ntrk1 (neurotrophic tyrosine kinase, receptor, type 1): (Adult, RNA in situ) PMID:35622754
- h2az2a (H2A.Z variant histone 2a): (Adult, RT-PCR) PMID:19025614
- tac3a (tachykinin precursor 3a): (Adult, RT-PCR) PMID:27580802
- cyp17a2 (cytochrome P450, family 17, subfamily A, polypeptide 2): (Adult, RT-PCR) PMID:31322169
- ngfb (nerve growth factor b (beta polypeptide)): (Adult, RNA in situ) PMID:35622754
- acvr2aa (activin A receptor type 2Aa): (Adult, RT-PCR) PMID:15925369
- foxl2a (forkhead box L2a): (Juvenile:Days 30-44, RNA in situ) PMID:28193729; (Adult, RNA in situ) PMID:28193729
- bmpr1ab (bone morphogenetic protein receptor type 1Ab): (Adult, RT-PCR) PMID:27642754
- mc4r (melanocortin 4 receptor): (Adult, RNA in situ) PMID:36290123
- gdf9 (growth differentiation factor 9): (Adult, RNA in situ) PMID:17093199; (Adult, RT-PCR) PMID:36469526; 3 more
- cyp17a1 (cytochrome P450 family 17 subfamily A member 1): (Juvenile:Days 45-89, immunohistochemistry) PMID:21963961; (Adult, RT-PCR) PMID:16700073
- kita (KIT proto-oncogene, receptor tyrosine kinase a): (Adult, RT-PCR) PMID:20200213
- bmpr2b (bone morphogenetic protein receptor type 2b): (Adult, RNA in situ) PMID:31399485; (Adult, RT-PCR) PMID:27642754
- pde9ab (phosphodiesterase 9ab): (Adult, RT-PCR) PMID:32826058
- inhbb (inhibin subunit beta B): (Adult, RT-PCR) PMID:36469526
- insrb (insulin receptor b): (Adult, RT-PCR) PMID:26853486
- ptgs2a (prostaglandin-endoperoxide synthase 2a): (Adult, RT-PCR) PMID:29945206; (Adult, RT-PCR) PMID:19551897
- plcg1 (phospholipase C, gamma 1): (Adult, RT-PCR) PMID:19551897
- pgrmc1 (progesterone receptor membrane component 1): (Adult, RT-PCR) PMID:30319543
- fshr (follicle stimulating hormone receptor): (Adult, RT-PCR) PMID:16197550
- pde9ac (phosphodiesterase 9ac): (Adult, RT-PCR) PMID:32826058
- inha (inhibin subunit alpha): (Adult, RT-PCR) PMID:36469526; (Adult, RT-PCR) PMID:19602521
- hsd17b3 (hydroxysteroid 17-beta dehydrogenase 3): (Adult, RT-PCR) PMID:16700073
- igf2b (insulin like growth factor 2b): (Adult, RT-PCR) PMID:25584412
- cyp19a1a (cytochrome P450 family 19 subfamily A member 1a): (Adult, RT-PCR) PMID:16700073; (Adult, RNA in situ) PMID:15474538
- kitb (KIT proto-oncogene, receptor tyrosine kinase b): (Adult, RT-PCR) PMID:20200213
- dynlrb1 (dynein, light chain, roadblock-type 1): (Adult, western) PMID:21920407
- hsd3b2 (hydroxy-delta-5-steroid dehydrogenase, 3 beta- and steroid delta-isomerase 2): (Adult, RT-PCR) PMID:16700073
- mc1r (melanocortin 1 receptor): (Adult, RNA in situ) PMID:36290123
- igf1 (insulin like growth factor 1): (Adult, RT-PCR) PMID:25584412
- lhcgr (luteinizing hormone/choriogonadotropin receptor): (Adult, RT-PCR) PMID:36469526; (Adult, RT-PCR) PMID:30242697; 6 more
- egfrb (epidermal growth factor receptor b (erythroblastic leukemia viral (v-erb-b) oncogene homolog, avian)): (Adult, RT-PCR) PMID:35111746
- paqr8 (progestin and adipoQ receptor family member VIII): (Adult, RT-PCR) PMID:15862564; (Adult, RT-PCR) PMID:16197550; 1 more
- plat (plasminogen activator, tissue): (Adult, RT-PCR) PMID:29945206
- ptges2 (prostaglandin E synthase 2): (Adult, RT-PCR) PMID:19551897
- wnt5a (wingless-type MMTV integration site family, member 5a): (Adult, RT-PCR) PMID:30242697
- gata4 (GATA binding protein 4): (Adult, RNA in situ) PMID:31399485
- gapdh (glyceraldehyde-3-phosphate dehydrogenase): (Adult, RT-PCR) PMID:15925369
- ptgs1 (prostaglandin-endoperoxide synthase 1): (Adult, RT-PCR) PMID:19551897
- egfra (epidermal growth factor receptor a (erythroblastic leukemia viral (v-erb-b) oncogene homolog, avian)): (Adult, RT-PCR) PMID:35111746
- cyp11a1.1 (cytochrome P450 family 11 subfamily A member 1, tandem duplicate 1): (Adult, RT-PCR) PMID:31322169; (Adult, RT-PCR) PMID:16700073
- fstb (follistatin b): (Adult, RT-PCR) PMID:36469526
- ror1 (receptor tyrosine kinase-like orphan receptor 1): (Adult, RT-PCR) PMID:30242697
- pla2g4aa (phospholipase A2, group IVAa (cytosolic, calcium-dependent)): (Adult, RT-PCR) PMID:19551897
- plaa (phospholipase A2-activating protein): (Adult, RT-PCR) PMID:19551897
- inhbaa (inhibin subunit beta Aa): (Adult, RT-PCR) PMID:36469526; (Adult, RT-PCR) PMID:15925369
- igf2a (insulin like growth factor 2a): (Adult, RT-PCR) PMID:25584412
- tac3b (tachykinin precursor 3b): (Adult, RT-PCR) PMID:27580802
- insra (insulin receptor a): (Adult, RT-PCR) PMID:26853486
- egf (epidermal growth factor): (Adult, RT-PCR) PMID:35111746
- nppc (natriuretic peptide C): (Adult, immunohistochemistry) PMID:29574150
- elovl5 (ELOVL fatty acid elongase 5): (Adult, RT-PCR) PMID:19025614

Further genes annotated to more specific terms (297):
sult2st3 adam8b esr2b esr2a actn3b macf1a igfbp1a stau2 hoxb2a slc6a8 rasgef1ba vrtn brd2b adamts15a grifin hoxb7a rp2 cdk21 pum1 tapt1b suz12a gnrh3 h2ax hoxd10a rspo1
ddx5 paqr7a mbnl2 fanca tle3b stub1 rad21a piwil2 poc5 adamts6 rnf2 adamts5 mir202 tp73 tsga10 abcb5 alkbh4 pde4ba adamts7 jak3 hoxa3a ambra1a gnrhr4 rbpms2a ptgs2b
spsb1 cers2b asz1 kif3a cldn8.1 elavl1a hoxa13b paqr5a cldn2 actb2 adamts17 btr22 zp2.5 tefa hoxc11b hwa sdcbp2 adamts14 alg13 b4galt1 k31 ptger1b adad1 sult2st2 zfyve26
adamts10 brca2 irx1b cldn11b stau1 vtg3 gsc tle2a org rbm46 slc2a1a pum3 cldn12 mapre1b cldnd dhfr nfr slbp2 grik2 pde4a pnpo adamts9 gba1 rplp0 pcgf1
oclna e2f5 socs1a gfer tle3a dmrt1 fancl ptger3 pde3b otpb lgals1l1 shmt1 nlgn4xa phc2a foxr1 adamts16 sox9b igfbp2b adamts3 pde5ab cldni zar1 cldn1 pglyrp6 mos
btbd2a pcgf5b sybu cyp26a1 igf2bp3 chsy1 ptger4c klf6a lgals3b h2af1al haus3 slc2a1b nlgn4xb ptger4b cnr1 srfa hoxc11a actn1 nr5a1b lsm14b cldn3c gba2 celf1 rb1 ptena
slc2a3b adamts8a hoxc10a cyp26b1 ccnb1 smchd1 irx1a sox8b gdf3 gnaq sox11b nlgn3b adamts12 oclnb npm2b cldn7b tubg1 bmi1a igfbp2a notch3 ahi1 slit2 buc gper1 adamts18
kif5ba map7d3 lats2 pglyrp5 ptprb fancg mbnl1 trim3a pglyrp2 adamts1 hemgn actn2b ptger2a foxh1 cldna igfbp5b cxcl12a katnb1 rag2 npr2 slc2a3a pde3a arl3b piwil1 igfbp6a
ctps1a cth1 rasgef1bb pum2 ctnnb1 calub hdac8 cyp2p6 nlgn1 kif26ab gadd45ga per3 runx2b actn3a npm2a gamt cdk6 hoxc8a pla2g4ab mmp9 ca15b slc39a9 pde5aa dazl grip2a
smc1b cpeb1b neo1a lats1 pcgf5a kif5bb ctnnb2 ifitm1 brd2a rbbp4 eif4e1b nup214 cldng lpla zp3 bnc1 dmrta2 dtymk myo15aa ezh2 wnt8a ccl25a marchf4b pou5f3 ddx4
lgals9l1 eef1a1a rpgrb socs9 tdrd1 paqr6 zgc:113210 spsb4a amh polq hprt1 lgals2b gnrhr2 cldnb adamts2a nlgn2b st3gal5 slc2a2 dmrt3a eml1 gatm eed shmt2 npvf ptger4a
wt1a bdnf tuba8l2 ambra1b magoh rag1 znf711 cdk4 mt2 rbpms2b ezh1 naa80 dcc mmp2 unga ifitm5 nanog igfbp1b dnal1 igfbp3 zp2.1 ight

Identifier: ZFA:0001110
Synonyms: egg follicle
Parent terms: is a anatomical entity; is a multi-tissue structure; part of ovary
Child terms with annotated genes: oocyte (284); zona radiata (2); granulosa cell layer (6); thecal cell layer (5); ovarian follicle stage I (163); ovarian follicle stage IV (131); ovarian follicle stage II (157); ovarian follicle stage III (138); micropylar cell (1)
